microRNA set: N-Glycan antennae elongation
Species: Homo sapiens
Database: miEAA, miRPathDB Reactome mature

microRNAs (2):
- hsa-miR-4789-3p
- hsa-miR-205-5p
